NEXMIF (Homo sapiens): relations recorded in curated interaction databases

NEXMIF interacts with RNF123 (BioGRID) [PMID 29676528]; TERF1 (BioGRID) [PMID 20811636]; TERF2 (BioGRID) [PMID 20811636].